microRNA set: voltage-gated potassium channel activity involved in bundle of His cell action potential repolarization (GO:0086087)
Species: Homo sapiens
Database: miEAA, GO Annotations indirect mature

microRNAs (21):
- hsa-miR-6129
- hsa-miR-766-5p
- hsa-miR-4510
- hsa-miR-4756-5p
- hsa-miR-149-3p
- hsa-miR-6883-5p
- hsa-miR-6127
- hsa-miR-7106-5p
- hsa-miR-488-3p
- hsa-miR-26b-5p
- hsa-miR-4433b-3p
- hsa-miR-5681a
- hsa-miR-6130
- hsa-miR-6785-5p
- hsa-miR-6797-5p
- hsa-miR-4728-5p
- hsa-miR-6730-5p
- hsa-miR-4739
- hsa-miR-6133
- hsa-miR-1321
- hsa-miR-1249-5p
